protein insertion into mitochondrial inner membrane from matrix
Canis lupus familiaris, Gene Ontology annotations

The process in which a protein is incorporated into the mitochondrial inner membrane from the matrix side. This includes membrane insertion of newly synthesized mitochondrially-encoded proteins, and insertion of nuclear-encoded proteins after their import into the mitochondrial matrix.

Identifier: GO:0032979
Synonyms: insertion of proteins into the mitochondrial membrane from the inner side; protein insertion into mitochondrial inner membrane from matrix side; protein insertion into mitochondrial membrane from inner side
Parent terms: is a inner mitochondrial membrane organization; is a protein insertion into mitochondrial membrane
Aspect: biological process
Evidence codes: IBA biological aspect of ancestor; IEA electronic annotation

Genes annotated directly (5):
- TMEM126A (transmembrane protein 126A): involved in, IEA
- COX18 (cytochrome c oxidase assembly factor COX18): involved in, IBA; IEA
- BCS1L (BCS1 homolog, ubiquinol-cytochrome c reductase complex chaperone): involved in, IBA
- MAIP1 (matrix AAA peptidase interacting protein 1): involved in, IBA; IEA
- OXA1L (OXA1L mitochondrial inner membrane protein): involved in, IBA; IEA
